# tamsulosin

Organism: Rattus norvegicus
Source: DrugCentral

Targets (7):
- Htr1a (5-hydroxytryptamine receptor 1A): pKi 6.03; gpcr
- Htr1f (5-hydroxytryptamine receptor 1F): pKi 6.03; gpcr
- Adra1d (adrenoceptor alpha 1D): pKi 10.15; gpcr
- Htr1b (5-hydroxytryptamine receptor 1B): pKi 6.03; gpcr
- Htr1d (5-hydroxytryptamine receptor 1D): pKi 6.03; gpcr
- Adra1a (adrenoceptor alpha 1A): pKi 10.52; gpcr
- Adra2b (adrenoceptor alpha 2B): pKi 8.17; gpcr
